Set: response to metal ion (GO:0010038)
Species: Caenorhabditis elegans
Database: WormEnrichr library GO Biological Process GeneRIF Predicted zscore
Set type: genes predicted for the term from their co-expression with genes already linked to it

Genes (200):
frm-7, slo-1, kin-20, T28D6.4, jph-1, myrf-2, unc-18, cls-3, F54E4.3, pry-1, unc-103, lev-10, unc-51, hlh-30, mab-20, fln-2, crb-1, cdh-1, unc-10, alr-1, mig-38, unc-9, Y64G10A.7, jac-1, C46C2.2,
mpz-1, klc-2, olrn-1, T13H5.1, vab-3, lrch-1, rig-1, wdr-62, unc-73, zag-1, gpb-1, grdn-1, inso-1, mig-15, tag-278, zfh-2, dlg-1, aat-3, frm-5.1, unc-13, sax-3, kpc-1, Y39G10AR.11, cpna-5, pha-4,
nlg-1, lad-2, plc-1, F33G12.6, jnk-1, igcm-1, gfrl-1, ttx-1, ebax-1, hst-3.2, nrx-1, dep-1, wdfy-3, F32B5.7, K09F5.6, F10E7.9, unc-70, jmjd-3.1, ddr-2, plx-2, ptl-1, dpy-21, gogo-1, unc-41, F26F12.3,
ldb-1, syg-1, tmc-1, nhr-25, unc-53, dpy-23, ctn-1, K05F1.6, ncam-1, unc-83, che-12, fkh-7, ceh-20, egl-30, ckr-2, max-1, toe-4, rsf-1, sea-2, sup-37, ajm-1, cst-2, madd-2, nlr-1, ZK287.1,
bam-2, ptp-1, sdn-1, dip-2, chd-7, elks-1, hda-4, daf-5, gap-2, lrk-1, aex-3, lin-59, dys-1, zoo-1, sma-9, nhr-3, spc-1, T23F2.2, vab-15, zfp-1, pef-1, syd-1, scd-1, alg-1, B0198.3,
lin-17, din-1, unc-5, C14A11.2, rga-9, miz-1, arrd-25, ced-11, ptrn-1, rgs-6, toca-1, F46H5.4, gei-8, tln-1, syg-2, F10G8.8, hlb-1, egl-10, chd-3, attf-4, tax-6, che-3, unc-33, apa-2, F28E10.1,
egl-2, nhl-3, nsy-1, gbb-1, atrn-1, W06H8.6, rpm-1, feh-1, frm-3, gei-4, hif-1, atgp-1, unc-79, spv-1, ten-1, Y43F8C.3, inx-1, dgk-1, unc-80, ncx-3, mig-10, magi-1, twk-2, qui-1, C02B10.3,
F54C8.6, unc-7, cfi-1, syd-2, let-526, unc-44, unc-36, rig-3, abts-3, W03G11.4, tub-2, H10E21.5, ptp-3, lin-14, nhr-1, ctbp-1, F25F8.1, ttyh-1, cbp-1, daf-3, tpa-1, bug-1, Y54G2A.26, fmil-1, unc-2
